Transcription factor: ZNF789 (zinc finger protein 789)
Species: Homo sapiens
Database: ChEA3 tissue library, endocrine glands
Content: genes co-expressed with the factor in samples of this tissue

Co-expressed genes (300):
ZNF430, ATP6V1D, ZNF844, ATAD5, CSAG4, PPM1AP1, CTD-2561J22.2, HDGFL1, AC004980.10, RBBP5, TMEM38A, OR2W6P, DNAJC2, THAP12P3, PEX13, CSAG1, OR2W2P, MIA, GLA, ZNF841, EZH2, RP11-753G20.2, STRIP2, WDR49, DGKE,
CTD-2114J12.1, GUCY2F, ZNF799, ZNF101, RAB8B, SOCS4, TYW1B, C2orf66, MAGEA5P, ZNF878, PPP1R15A, MAP7D2, GPNMB, MKLN1, MAGEA2B, VGF, OR2B6, HELLS, MAGEA2, USP36, LSMEM1, IFRD1, MTND4P32, NCR3LG1, RP11-1070B7.2,
ZNF680P1, PAGE2, BAG4, CTD-2666L21.2, MCM7, MTND5P26, PNP, INSYN2A, ADCY10, TAF9, VCX3B, ODC1, NEU1, ZNF887P, ZNF433, SLC6A8, PAQR3, HAUS2, MIMS1, RP11-507K12.1, ZNF451, MTAPP1, VCX3A, ZNF625-ZNF20, AKAP17BP,
IQCB2P, OR2B2, BRI3, CTD-2540L5.9, DNTTIP2, MAGEC2, HRK, GAPVD1, SCML1, RBL1, ZBTB11, CTC-429C10.7, HACD2, MAGEA12, CD300C, GPR3, RASAL2, NUP58, AMD1, LAMP2, CTD-2325K12.1, WNT16, CDC25A, PAXBP1, KLHL15,
ADAM20, TMEM38B, ZNF367, ANKHD1, RLF, RP11-330M2.4, NPAT, TWSG1, RBM24, CFHR3, HEPACAM2, RRAGD, ZNF35, SNIP1, ZNF136, SSMEM1, C9orf153, MIER1, RPS5, RP11-14I17.1, SPDYE16, RP11-1070B7.3, RPS2P1, LINGO3, RP11-1149M3.2,
PDE12, YWHAG, AC004980.7, SPATA31F1, CTB-16J4.1, KHDC4, ZNF44, HBP1, ZNF852, RALGAPA1P1, TPH1, RP4-814D15.1, RP3-406C18.2, LRRC66, E2F2, CHD1, NUFIP2, PSEN1, MAGEA3, ARHGAP5, AC073091.2, AL022344.2, CTDSPL2, AKAP9, SHOX2,
ONECUT2, GARRE1, HIF1A, GLULP6, EIF4A2P2, PIAS2, NUP153, RP11-959I15.1, IL23R, GYG2P1, KBTBD8, ADM, SRPK2, OR2L1P, MARK2P17, TNFAIP6, RPL7AP65, FBXL18, SEPTIN7P6, PRR35, MIPEPP1, KRT18P54, CYCS, HNRNPCP7, LRRTM4,
ZFYVE1, OVGP1, XRCC2, AC079325.5, ZNF600, UTP11, ZNF441, ZNF776, HMGB1P14, CEND1, RHEB, YES1, VIM2P, GPC5, SDCBP, ZBTB34, ZNF410, ZNF730, MED28, PLSCR2, MARK2P8, OVOL3, RCOR1, VDAC1P12, RPP30,
RPL21P121, CTBP2P2, RBBP4, AC002075.3, SLC25A53, CTD-2410N18.5, RP11-30H9.1, SLC7A5P2, CLDN15, OSTM1, GNG11, USP49, CNTNAP4, IFIT2, CATSPERD, PPP2R2A, GGCX, ORC1, CBARP, USP37, HES4, DPPA2P2, FRAT2, ZNF300, TET1P1,
KYAT1, MXD1, SLC19A2, ZNF317, OR9A3P, EYA3, RP11-272L13.4, BUD31, RP11-234B24.5, FANCA, CNTRL, PTGS2, EIF5A2, ZNF394, RP1-142F18.2, ZNF473, MTATP6P19, KCNG2, AC002429.5, KLHL28, RP13-228J13.8, CACTIN, NBPF26, PSG2, ARIH1,
POLR3D, CELF1, RP11-1E1.2, ISL2, GNL2, PAGE5, ARL5B, DYRK3, YTHDF2, UBA52, COX6A1P2, KLHL11, GPRASP3, ZSCAN22, RP11-1012A1.7, MTCYBP32, AC009541.1, EMC3-AS1, HMGB1P13, TFRC, ZNF695, CXADR, ZNF443, TUBB2A, TAS2R3,
FUBP1, RP11-320L11.2, SAR1A, CTD-2619J13.1, AC009022.1, ZNF14, RP11-315D16.2, ULBP3, TXNL4B, SUCLA2P2, PUM1, MTCO3P19, TGM6, PEAK1, HMOX1, CHRM4, RP11-814E24.1, ATAD2, XRCC3, ZNF417, NFKBIB, CLIC2, HIC2, CKAP2P1, RHOQP1
